TRIM28_CHEA
Homo sapiens, Enrichr library ENCODE and ChEA Consensus TFs from ChIP-X

Set type: target genes near binding peaks of a transcription factor in ChIP experiments

Genes (210):
ABI1, ACSL3, ADA, ADCY1, ADGRA2, ADORA2B, AGGF1, ALS2, ANKH, APBA2, ARL2, ARL4A, ARL4C, ATG4C, ATL1, B3GALNT1, BAMBI, BMF, BMP7, BMPER, BMPR2, BUB3, CA11, CBLN1, CD55,
CDK6, CDKN2B, CERS2, CETN3, CHKA, CLIC4, CMC2, CNIH3, CNNM3, COL4A1, CREB1, CUL2, DIAPH3, DLL1, DLX2, EEA1, EFNB2, EGR1, EMX2, ENC1, EOMES, EPHA7, ERBB3, ERI1, ETV6,
EVL, EXOC2, FAM3C, FARS2, FBXL4, FBXO21, FGF20, FLRT2, FOXD3, FOXF1, FOXJ2, FOXL1, FRAT2, FRMD6, FZD1, FZD7, FZD8, GBX2, GDF6, GDNF, GGH, GLI3, GNPAT, GPC1, GPC3,
GPR26, GSK3B, HAND1, HAND2, HEY1, HIF1A, HLX, HMGN3, HSPA1A, HSPB1, HTRA1, HUNK, ID2, IGFBP2, IGFBP3, IGFBP7, ING5, INHA, IPMK, IPO11, ISL1, ITGAV, JAG1, JAG2, JUN,
KCNA3, KCNK1, KCTD12, KLF5, LARGE1, LBR, LIFR, LRIG2, MAPT, MCPH1, MECOM, MED14, MIX23, MKRN1, MMAA, MSH6, MTX2, MYO10, MYO5A, NEBL, NEFM, NEK7, NEUROG2, NNMT, NPTX2,
NPY1R, NR2E1, NRXN2, NUP50, NXPH1, ODC1, OLIG2, OPTN, PAQR8, PARP1, PCDH8, PDCD2, PDIA3, PIM1, PINK1, PMS1, PODXL, PPP1R12A, PRDM5, PROS1, PTCH1, PTMA, PTPN2, PTPRG, PTPRU,
PUM1, RAB20, RAB29, RAD18, RAMP1, RAP2B, RBM17, RCC1, RET, RFXAP, RGS20, RHEB, RIPK1, RXFP2, SALL1, SESN3, SFRP1, SHC3, SIX6, SLC32A1, SLC3A2, SLC7A5, SMAD1, SMO, SMOC1,
SMOC2, SOD1, SOX1, SOX17, SOX21, SOX9, SPOCK1, STAT1, SVIL, TAL1, TEAD1, TENT4A, TERF2, TGDS, TGIF2, TKT, TMEM11, TOP1, TRHDE, TRIM9, TSN, TXNRD1, UNC5B, VRK2, WEE1,
WNT11, WNT5A, WT1, XRCC2, ZDHHC17, ZIC5, ZNF12, ZNF32, ZNF35, ZNF91
